GO term: O-succinylbenzoate synthase activity
Species: Escherichia coli K-12
Database: Gene Ontology annotations
Description: Catalysis of the reaction: 2-succinylbenzoate + H2O = 2-succinyl-6-hydroxy-2,4-cyclohexadiene-1-carboxylate.
Identifier: GO:0043748
Parent terms: is a hydro-lyase activity
Aspect: molecular function
Evidence codes: EXP inferred from experiment; IEA electronic annotation

Genes annotated directly (1):
- menC (o-succinylbenzoate synthase): enables, EXP PMID:10194342; EXP PMID:8335646; IEA
